Guanidinoacetate methyltransferase deficiency ORPHA:382
Homo sapiens, Enrichr library Orphanet Augmented 2021

Set type: genes associated with a disease
Resource: http://www.orphadata.org/

Genes (101):
- ABHD14A (abhydrolase domain containing 14A)
- ALDH4A1 (aldehyde dehydrogenase 4 family member A1)
- ANAPC11 (anaphase promoting complex subunit 11)
- ARL2 (ARF like GTPase 2)
- ATP5F1D (ATP synthase F1 subunit delta)
- ATP5MC1 (ATP synthase membrane subunit c locus 1)
- B4GAT1 (beta-1,4-glucuronyltransferase 1)
- BNIP3 (BCL2 interacting protein 3)
- C16orf95 (chromosome 16 open reading frame 95)
- CCDC106 (coiled-coil domain containing 106)
- CCDC124 (coiled-coil domain containing 124)
- CD320 (CD320 molecule)
- CHLSN (cholesin)
- CLPP (caseinolytic mitochondrial matrix peptidase proteolytic subunit)
- CUEDC2 (CUE domain containing 2)
- CYC1 (cytochrome c1)
- DCXR (dicarbonyl and L-xylulose reductase)
- DECR2 (2,4-dienoyl-CoA reductase 2)
- DGCR6L (DiGeorge syndrome critical region gene 6 like)
- DNAJA3 (DnaJ heat shock protein family (Hsp40) member A3)
- ECI1 (enoyl-CoA delta isomerase 1)
- ECI2 (enoyl-CoA delta isomerase 2)
- ENDOG (endonuclease G)
- FDX2 (ferredoxin 2)
- FMC1 (formation of mitochondrial complex V assembly factor 1)
- FTCD (formimidoyltransferase cyclodeaminase)
- GADD45GIP1 (GADD45G interacting protein 1)
- GAMT (guanidinoacetate N-methyltransferase)
- GCAT (glycine C-acetyltransferase)
- GOT2 (glutamic-oxaloacetic transaminase 2)
- GRHPR (glyoxylate and hydroxypyruvate reductase)
- HCFC1R1 (host cell factor C1 regulator 1)
- HINT2 (histidine triad nucleotide binding protein 2)
- HSD11B1L (hydroxysteroid 11-beta dehydrogenase 1 like)
- LIN7B (lin-7 cell polarity scaffold B)
- LRRC20 (leucine rich repeat containing 20)
- MACROD1 (mono-ADP ribosylhydrolase 1)
- MAMSTR (MEF2 activating motif and SAP domain containing transcriptional regulator)
- MAPK12 (mitogen-activated protein kinase 12)
- MBD3 (methyl-CpG binding domain protein 3)
- MECR (mitochondrial trans-2-enoyl-CoA reductase)
- METRN (meteorin, glial cell differentiation regulator)
- METTL26 (methyltransferase like 26)
- MICOS13 (mitochondrial contact site and cristae organizing system subunit 13)
- MLST8 (MTOR associated protein MLST8)
- MRPL12 (mitochondrial ribosomal protein L12)
- MRPL2 (mitochondrial ribosomal protein L2)
- MRPL34 (mitochondrial ribosomal protein L34)
- MRPL38 (mitochondrial ribosomal protein L38)
- MRPL4 (mitochondrial ribosomal protein L4)
- MRPL41 (mitochondrial ribosomal protein L41)
- MRPS24 (mitochondrial ribosomal protein S24)
- MRPS26 (mitochondrial ribosomal protein S26)
- MYL6B (myosin light chain 6B)
- MZT2B (mitotic spindle organizing protein 2B)
- NDUFA11 (NADH:ubiquinone oxidoreductase subunit A11)
- NDUFAF8 (NADH:ubiquinone oxidoreductase complex assembly factor 8)
- NDUFB7 (NADH:ubiquinone oxidoreductase subunit B7)
- NDUFS7 (NADH:ubiquinone oxidoreductase core subunit S7)
- NDUFS8 (NADH:ubiquinone oxidoreductase core subunit S8)
- NECAB3 (N-terminal EF-hand calcium binding protein 3)
- NEURL2 (neuralized E3 ubiquitin protein ligase 2)
- NTHL1 (nth like DNA glycosylase 1)
- NUBP2 (NUBP iron-sulfur cluster assembly factor 2, cytosolic)
- NUDT8 (nudix hydrolase 8)
- PDXP (pyridoxal phosphatase)
- PEBP1 (phosphatidylethanolamine binding protein 1)
- PEMT (phosphatidylethanolamine N-methyltransferase)
- PHPT1 (phosphohistidine phosphatase 1)
- PIN1 (peptidylprolyl cis/trans isomerase, NIMA-interacting 1)
- POLD2 (DNA polymerase delta 2, accessory subunit)
- POLDIP2 (DNA polymerase delta interacting protein 2)
- POLR2E (RNA polymerase II, I and III subunit E)
- POLR2I (RNA polymerase II subunit I)
- PRADC1 (protease associated domain containing 1)
- PTDSS2 (phosphatidylserine synthase 2)
- PXMP2 (peroxisomal membrane protein 2)
- QDPR (quinoid dihydropteridine reductase)
- REEP6 (receptor accessory protein 6)
- RITA1 (RBPJ interacting and tubulin associated 1)
- RNF208 (ring finger protein 208)
- SAC3D1 (SAC3 domain containing 1)
- SGTA (small glutamine rich tetratricopeptide repeat co-chaperone alpha)
- SIRT3 (sirtuin 3)
- SIRT4 (sirtuin 4)
- SLC25A11 (solute carrier family 25 member 11)
- SLC33A2 (solute carrier family 33 member 2)
- SLC38A3 (solute carrier family 38 member 3)
- SNTA1 (syntrophin alpha 1)
- SRM (spermidine synthase)
- STUB1 (STIP1 homology and U-box containing protein 1)
- TCEA2 (transcription elongation factor A2)
- TGFBR3L (transforming growth factor beta receptor 3 like)
- THOP1 (thimet oligopeptidase 1)
- TIMM13 (translocase of inner mitochondrial membrane 13)
- TIMM44 (translocase of inner mitochondrial membrane 44)
- TMEM161A (transmembrane protein 161A)
- UCN (urocortin)
- VPS37D (VPS37D subunit of ESCRT-I)
- WDR18 (WD repeat domain 18)
- ZNF771 (zinc finger protein 771)
